Organism: Homo sapiens
Source: miEAA, miRWalk GO mature

microRNAs (2):
hsa-let-7b-5p, hsa-miR-335-5p

microRNA set: GO0003084 positive regulation of systemic arterial blood pressure
